retinitis
Homo sapiens, Alliance of Genome Resources disease annotations

Inflammation of the RETINA. It is rarely limited to the retina, but is commonly associated with diseases of the choroid (CHORIORETINITIS) and of the OPTIC DISK (neuroretinitis).

Identifier: DOID:3612
Parent terms: is a retinal disease
Child terms with annotated genes: cytomegalovirus retinitis (1); acute retinal necrosis syndrome (2); chorioretinitis (6)
Evidence codes: IDA direct assay; IEA electronic annotation; IMP mutant phenotype

Associated genes (9):
- CFB (complement factor B): implicated via orthology, IEA based on Cfb (Rno)
- ICAM1 (intercellular adhesion molecule 1): implicated via orthology, IEA based on Icam1 (Rno)
- C2 (complement C2): implicated via orthology, IEA based on Cfb (Rno)
- ACE2 (angiotensin converting enzyme 2): implicated, IMP PMID:25228068
- IFNG (interferon gamma): marker via orthology, IEA based on Ifng (Rno)
- IL4 (interleukin 4): marker via orthology, IEA based on Il4 (Rno)
- IL2 (interleukin 2): implicated, IDA PMID:7929845 | marker via orthology, IEA based on Il2 (Rno)
- IL10 (interleukin 10): implicated via orthology, IEA based on Il10 (Rno)
- MIF (macrophage migration inhibitory factor): implicated via orthology, IEA based on Mif (Rno)

Further genes annotated to more specific terms (4):
COL2A1, CXCL8, HLA-B, IL6
